# N-glycan processing (GO:0006491)

Organism: Caenorhabditis elegans
Source: WormEnrichr library Coexpression Predicted GO Biological Process 2018
Set type: genes predicted for the term from their co-expression with genes already linked to it

Genes (196):
erm-1, eat-3, ero-1, epg-5, spon-1, mogs-1, itr-1, skih-2, C18B2.5, haf-9, hyl-1, C05C8.7, strt-10, gly-5, pgp-1, uggt-1, nhx-9, vha-5, tmem-135, elo-6, dig-1, catp-7, aman-2, ctsa-4.1, F19C7.4,
pcp-4, pept-1, K12H4.7, cyp-35A2, gta-1, spl-1, coq-8, eelo-2, Y47G6A.19, cnnm-2, dpy-31, copd-1, pcp-1, hmgs-1, asp-2, pept-3, B0303.11, bar-1, ppk-3, fut-8, hpo-13, zipt-13, nspg-6, cpz-2, bli-3,
twk-34, gtl-1, eff-1, pmt-2, prdh-1, C45E5.1, fbl-1, glna-1, nhx-8, ctsa-1.1, K02G10.5, catp-5, srdh-1, C49C3.9, R09F10.1, C26B9.5, acox-1.4, nas-37, C26C6.9, hrg-7, csq-1, C14B9.2, elo-2, copg-1, mrp-3,
T16G12.1, ptr-1, F56F10.1, vha-20, ctsa-2, acy-3, unc-82, uso-1, trak-1, tufm-1, tin-44, pbo-4, B0252.1, F32H5.1, sptl-1, unc-105, apy-1, kcc-2, haao-1, pgp-12, pat-2, cept-1, aat-4, R07E3.1, R07B7.9,
gly-3, nduf-9, kgb-1, amt-4, acox-1.5, cyp-33C9, famk-1, gcp-2.1, haf-7, F19C7.2, pgp-3, dhod-1, trpp-8, hpo-29, inx-16, bre-1, mlt-7, bli-4, pcp-2, golg-5, cln-3.1, zipt-2.1, sma-5, dpyd-1, cbl-1,
gcy-28, smp-2, ZC434.9, ech-5, Y32F6B.1, lfe-2, kcc-1, lrp-1, mca-2, pars-1, pcp-3, aat-6, cogc-6, adt-2, aagr-1, R102.4, nuo-4, daf-9, gale-1, elo-5, fce-1, nhx-2, nid-1, C38H2.2, Y16B4A.2,
cyp-33E2, vars-1, Y32F6A.4, aagr-3, gon-2, C14H10.3, tag-123, AC3.5, mrp-1, mig-23, slc-9B.2, iars-2, gba-1, C01B10.3, him-4, bas-1, klf-1, pezo-1, haf-4, agef-1, ced-7, spg-7, gcy-12, phy-2, slc-36.2,
dhcr-24, atad-3, F46B6.6, oatr-1, gon-1, rpsa-1, tufm-2, unc-22, acox-1.2, vha-6, aagr-2, tdo-2, Y7A5A.1, Y54E10A.11, nhr-8, fshr-1, srf-3, golg-2, ctsa-3.1, abhd-3.2, coq-1
